periventricular stratum of r4Co
Mus musculus (genes given as human orthologs), Harmonizome dataset Allen Brain Atlas Adult Mouse Brain Tissue Gene Expression Profiles

Set type: tissue
Association: gene-tissue associations by differential expression of gene across tissues
Measurement: gene expression by in situ hybridization

High expression (1361):
MPPED2, PGGT1B, CETN2, CNOT1, CTNNA1, KCNK7, RASGRP4, OSGIN1, OR52D1, APOM, P4HA2, GLDN, SPATC1, TMEM245, ING3, LAPTM4A, YAP1, TMEM98, MATN3, ARHGEF19, ZUP1, EZR, CNOT9, CCR5, UNC13D,
ADGRF3, ADGRG4, OCLN, HIGD2A, SLC25A20, MRPS21, NOL12, SLC22A14, ELMO3, CYP4F12, NAALAD2, SYCE3, ADGRA2, C5orf52, DTX2, LIM2, EMX2, BOLA3, ZNHIT6, TARS2, TAX1BP1, WDSUB1, NRARP, SSH2, SIRT5,
STXBP3, REX1BD, MRPL49, TAS2R14, TASL, COX6B2, LIF, DAB2IP, F13A1, LSMEM1, CLDN1, GOLGA1, DDX60, PRELP, ADAM2, ANAPC13, DGKK, ADGRA3, MREG, ALKBH5, FBXW8, ACSM2A, CYP20A1, EDAR, ICOS,
PRXL2C, PIEZO2, IQCE, LCP1, ERCC6L, NFYA, DAZ2, CST9L, PHLDB1, F2RL3, AQP5, TMEM26, SYNRG, PCF11, FADS3, CFAP206, YAE1, TRPM3, MS4A3, TPT1, NQO2, HYAL3, SLC25A19, ESAM, HADHA,
TAS2R39, UQCR11, MIOS, ZP1, UBE2D2, NPAT, RBP1, CCDC157, ENPEP, NRM, KCNE2, COL8A2, TAS2R40, C15orf61, ZNF691, DELE1, CASS4, SH3BP1, FAM234A, ANKS1A, LPAR2, C1RL, NOTCH2, F11R, ACTR6,
DHDH, TEK, CROT, CD164, UNC13C, SH2D4B, NAF1, GPR119, CD226, CFAP65, CXorf65, BZW2, CCDC63, ZNF474, RABEP2, ARMH3, TNFRSF1A, AXL, CYB561, TMEM232, C2orf42, TREML2, IL6, FKBP7, EPAS1,
CCDC54, IL6ST, CXCR5, DCTD, CFAP298, CFAP91, KLC3, CDYL, SF3A1, ETV2, DENND10, XCL1, PHKB, FKBP9, ECRG4, ADGRE1, ZDHHC5, C8orf82, TRPT1, CYSLTR1, SORBS3, MED12, ANAPC11, TUBE1, TSPAN9,
SLC16A9, CDH3, SLC36A3, MELTF, ECH1, NEDD1, FCER1A, ZNF354C, MZB1, COL8A1, ATAD2B, TAX1BP3, FANCM, RFX2, IGF2BP2, RNF183, C12orf60, CCL20, MAGEB1, ZCCHC8, PCGF1, RHOT2, CD28, NAAA, MMS19,
NRTN, MIDEAS, HELB, ITGB5, GNG5, HEPH, NELL1, NUP210, TNR, DMGDH, VAT1L, MFRP, PGPEP1, GPN2, RPL18A, CCR6, PRXL2A, TBC1D2B, ARFIP1, SDR9C7, TRPV4, TMEM95, SLC4A5, ENPP2, SPG11,
NDP, IGFBP7, ACY3, IMPG2, SDS, MTHFR, TSPO, CAB39L, LRRC1, RDH5, BCAM, POU2F3, ZKSCAN3, CKB, SOD3, RANBP10, BICC1, IGFBP2, SLC39A12, ACE, CEP70, NID2, TSEN54, NRAS, NIBAN2,
SYPL1, ENTPD2, JHY, SGK1, MAPK15, COL9A3, ACAA2, TDRD9, PDK4, TP53BP2, DNAJC19, C9orf78, RAP2C, IFT70A, ANKIB1, PABIR1, ANKAR, POLE2, LDAF1, GPR176, ERCC3, ELF2, RTEL1, HEMK1, CLEC6A,
LIAT1, DPPA5, TMEM72, NUDT9, TEDC2, ARL11, HPDL, DAAM2, ETFRF1, GALK1, GRXCR2, PHPT1, ZNF780A, CCDC117, BUB1, CENPU, SNX24, NOL8, C1QTNF5, INHBB, TBC1D7, FBXL9P, NAGPA, ZNF174, GLIPR1L2,
COPE, FOLR1, CUL5, TSSK3, PRRG3, CFAP263, LPAR4, PBXIP1, CCL13, GJA8, EPHX1, CRYZ, ABCA4, CLDN2, SCNN1B, MAD2L2, PDIA4, POMC, TTR, FZD9, TNFRSF17, IBA57, SOSTDC1, GATA4, MIGA1,
MAFB, SHMT1, NAT2, SLC26A2, HSD17B10, LPXN, S1PR4, C8B, CARD9, TNS4, BAMBI, TPCN1, POLR3E, LOXL4, ESM1, MAPKAPK2, SYVN1, IL13, OLIG2, CENPH, OCA2, STARD13, COX7A1, TMC5, STRA6,
TCAIM, ANXA9, TRPC7, WDR76, ACADSB, ZNF317, CD82, RBM47, DHTKD1, SSPOP, TXLNA, FRMPD1, CDT1, SPRR3, TRNAU1AP, MORC2, CDH17, AGPS, PIPOX, RBM38, CCR3, FBLN5, XCR1, IQCF1, HNRNPA2B1,
SLC35G1, STK32B, CFAP57, GPR45, ACKR4, TBC1D1, FAM120A, ITGB7, DQX1, RAB3IL1, TCN2, CLEC12B, NPHP4, CWC22, LVRN, GAS6, HSD17B12, PLSCR4, XKR8, GYPC, EIF2A, ZNF764, TBC1D9, ADORA1, ELOA,
ATP2C1, ADA, ARHGEF5, TBATA, SPRY1, FBXO16, STEAP4, SNRPB2, RTL4, SMAD7, CSRNP1, EPM2A, TRIM3, FZD4, RBMX, ZNF627, MTHFD1L, ANGPT2, FBN1, SLC25A31, MRPL17, WLS, STEAP1, ZCCHC4, MYO1C,
GGACT, ERBIN, SLC24A5, EDARADD, FGD2, EHD4, LCOR, SLC26A6, BMP6, HOXA9, GNAT3, ATP11A, CREB5, HDAC1, LRRC8A, NPC2, HIC1, CKM, WDR86, PHACTR2, GSTM5, ADCK2, ADORA2B, ETFA, HOXD8,
ZNF488, OTUD6B, ADAMTSL5, OTX2, FKBP14, INIP, C1orf115, CCDC126, PSAP, SERPINH1, SLC29A4, RPTN, PTGDS, ENG, MRC2, STRC, SEMA3B, C6orf136, SIRT3, DRC9, STXBP4, OTUD7B, ATP4A, FABP2, PSORS1C2,
NELFE, LYSMD3, MGMT, ZBTB7C, PSMD12, ELK3, CDC34, MORC1, TRIR, CNPY1, TMEM154, LPP, COLEC12, HPGD, TMEM120B, SLC16A4, FNDC3B, MRGPRX3, PEX10, PAG1, THYN1, SLC46A1, YME1L1, SNTA1, UBALD2,
C1orf21, CSRNP2, TEX12, ZSWIM7, FMN1, CNN3, FOXJ1, CTSV, MYCT1, RBM15B, ZFTRAF1, SUV39H2, ARMH1, HSF2, EVI2B, SPATS2, REC8, NSUN5, KLHL26, ARL3, HIGD1B, PTAFR, C5AR1, MLLT1, LRRC39,
MEX3A, GOLIM4, CAPRIN1, PHF23, PRR15, ZFP36L2, SPAST, NPR3, FGF6, ACOX2, EPHB2, ATP5PD, MYBBP1A, PSMD10, CNOT2, NRXN1, SLCO4A1, S1PR2, FGD4, MR1, FBRS, MCM8, SMPDL3A, DCUN1D1, ADAMTS15,
ZBTB26, FADS2, ACTL7A, RASA4, TMEM177, ID1, STK32A, TEAD1, DIPK1C, INHBC, CLTB, LRRK1, AMFR, IL11RA, PLBD1, ALDH7A1, VCAM1, BLVRB, ABHD3, SMC1B, SLC13A4, APAF1, WFDC2, STAP2, LOC102723545,
ZC3H12B, USP54, EIF4E3, LRFN4, MXRA8, BAHCC1, CCR1, NEMP1, MMP14, BAX, S100A8, ALS2CL, TERT, TCIM, F5, NNMT, SLC12A2, RFC3, METTL23, AP5B1, MTUS1, SPRYD4, FADS6, TRAF2, AAR2,
JMJD8, PDIA3, CPXCR1, SVEP1, LYZ, KRT6B, LRP5, ECM2, C2orf76, SCUBE3, PLA2G10, ARHGAP33, ZNF658, WHRN, KPLCE, SYCE1, PCOLCE, EMB, TBXAS1, ETS1, DHX29, OR11L1, SLAIN2, SOS1, ADGRG3,
FKBP5, R3HCC1L, CCDC182, CCPG1, EEF1AKMT2, CCND3, VWA5B1, SOAT1, HECA, LKAAEAR1, PRR32, SULT1C2, ZNF605, BFSP2, GJC3, DCTPP1, SREBF1, ZNF717, MFAP4, LMX1B, RNF207, ODAD4, MRPS24, ERLIN2, PPIG,
CCR9, ADGRF2P, IL1A, PDLIM4, PAQR4, LYPD3, ASPRV1, SLC5A6, FAF1, SDF2, MNMIP1, TULP1, CEMIP, NEU1, COL27A1, PDIA6, SYNPO, ZZEF1, FOXR2, RFC2, TMEM100, GPR150, MYH11, HMGCS2, CEP295NL,
TYW5, MPP7, PLAG1, ZDHHC23, ZNF175, ALOX5AP, CDK6, LRIG2, BCL2L1, EPN3, MRPL1, KLF5, SIK2, ISY1-RAB43, TNS1, SLC22A8, PCGF5, GLMP, ALPL, SLC2A5, TK1, SCX, WFIKKN2, FAAP20, RIBC2,
H1-8, FOXH1, PHLDB2, GABRA6, KAT2B, UBXN10, NXNL2, SLC6A17, JPT2, KAZALD1, NUAK2, UPF1, TMEM237, MYO7A, FMO5, OR52J3, ATP5MG, FAM217A, PDGFB, FXYD1, POLD4, SCYL1, XPA, EXOSC6, TOR3A,
TTC28, MAVS, AAAS, CA7, HP, GLTP, ID3, HOXC5, CKAP2, UBE2F, C11orf97, ZNF473, BRD2, SNAPC4, GCM1, C10orf62, RNASET2, ZFP28, IZUMO1, SAXO2, SSUH2, TEX13A, PLPPR1, MTUS2, DNAJC15,
ARID5A, SMC6, TMEM69, SEC11C, PTGIR, MRPL13, DUSP13B, CNOT4, HSPA5, TNPO3, GP1BA, ITPK1, ABCB8, CHGB, EFCAB9, KIAA1191, RGS1, DMC1, RSPO4, AK3, CCDC85A, BCAR3, PLSCR3, RIBC1, LCORL,
SLC25A16, EIF2AK2, PTH1R, OR51B6, SGMS2, BIRC5, VWA3A, OR6K2, CHCT1, VGLL3, ATP1B2, CD74, KANK2, MAN2B1, PYGM, AOX1, SLC25A30, ABHD2, APOA2, RBM8A, DHRS7, TP53INP2, OXGR1, PRRG2, SOFU1,
NUP42, PAFAH2, APEX2, WASHC1, CDNF, DLX5, SON, FBXO6, GYS1, PARP2, PUS3, FOXD1, RCBTB1, KYNU, ASIC1, EPX, VASN, TIMM44, ITIH2, MAPK14, PAICS, RHBDF2, F9, HOMER3, CPED1,
DAPK2, CCR2, ZNF8, F2, NABP2, PPM1B, CXCR6, PCYT2, CFAP54, GEMIN6, NCAPD2, DVL3, EIF2S3, RPGRIP1, AQR, MS4A1, STAC2, MCOLN3, SLC16A11, CEP128, BORA, SKA1, BCAT2, TAS1R2, RASSF8,
TRIM71, HPS4, MRPL27, COL4A4, CYP27A1, AMOTL2, MGP, ITGB8, PPIB, NCR1, HEXA, NWD1, CLMP, S100A1, VPS53, NCKAP1L, NAALADL1, CP, CD6, COL4A5, CCNO, EFEMP1, TCF23, NCKAP5, WRAP53,
MRPS10, TRPC4AP, TINAGL1, TOR1AIP1, DMRT3, AQP1, RPAP2, LRRC26, PTPRH, ADCY10, TCAP, MRPS11, FMO4, NIFK, STYK1, FIGNL1, PLA2G7, CD22, OR51S1, KL, PDS5B, METRNL, CNOT8, BDKRB1, UBE2A,
RAI2, MIXL1, DCST1, CYP1A2, SLC25A44, HDLBP, TAS2R38, KLF2, EPHX4, PLK3, MED27, MUC6, ODAD1, CYP2F1, CRTC2, PTPRB, WDR36, PLA2G2F, DTNA, CFAP96, TLL1, LSAMP, ZFYVE19, MMP2, ME2,
IGF2BP3, KCNE4, MANSC4, CUL3, ATL3, MYOM2, IPO8, CTNND1, OSR1, FAM78A, EDF1, COL1A2, FAP, PTH, LAMB2, HSPA12B, GPR174, LGR5, PSD2, SFRP1, OOEP, LIFR, ELOVL5, RNF126, SYNE2,
CLEC16A, SOS2, SPEF1, PIWIL4, LGALS3, INPP5B, KPTN, ANKS4B, PPP1R1B, ZC3H7B, SLC6A20, AP5S1, BLTP2, TMEM267, RASSF9, PYCR3, TMEM91, CD48, GTF2E2, COL4A6, VMA22, NFE2, L3HYPDH, SULF1, TIMP3,
GUSB, INPPL1, GAS2, ADAMTS6, TRAM1, PDPN, RCC1L, SLC9A5, TMEM147, TIPIN, PPM1L, OLFML1, BANF1, CYBA, TRIML1, MAPK1IP1L, GRIN2C, SLC22A4, ZFP36L1, TNFSF12, MICALL2, TRMT5, GFM2, TRIM6-TRIM34, BBS7,
MAPK4, TAF6, RAB11B, PRKD3, MPG, VKORC1, ANXA5, ADRB2, FOXP3, TRMO, CCNI, SELENOP, CAT, DNAH10, GPRC5C, TXN, DDIT4, CEP85, RAD54L, BANF2, DDX39A, KATNB1, COL1A1, COMMD7, NFKBIE,
RPP25L, SLC27A1, PRDM9, IP6K3, TPK1, KRT18, LOC152586, PICALM, BGN, LOC100652824, FAM184A, BPHL, LRMDA, MACROH2A2, PAX9, CLCA1, COBLL1, DNM3, NUMA1, SERP1, CA14, SFXN5, SOX13, RAB19, AQP4,
VSX1, TRMT9B, CYSRT1, SPMIP8, TUSC1, C14orf93, LRRC10B, COX4I2, RAB2B, TTC21A, TAT, ZBTB48, ZNF790, VEGFA, ASB11, CHST14, PRPF4, SPAG1, AIFM3, GRK2, RCOR1, GFPT2, VARS2, CUL2, EVA1C,
MORC4, STX19, SPHKAP, ST13, KDM4C, IL9R, CHRAC1, CBLB, PKD2L1, FH, TP63, PTGDR2, TAS2R10, STAT3, FGF20, TNMD, SNAI1, TMEM50B, DDAH2, FETUB, CCDC60, NCOA2, DDX5, DPY19L4, ADAMTS12,
ATF3, TBXA2R, UNC119B, CRTAP, STK17B, LOXL2, LURAP1, USP35, QKI, DYNLRB2, KYAT3, CHD7, YIPF6, ANKRD60, CD79A, BSND, C5orf15, TTLL3, PCBD2, FAM110C, PPP2R1B, NDUFA9, RPS13, GTPBP1, ESPNL,
HOXB9, CDC42BPA, MMP24, ALKBH1, GGH, MARCHF3, NGDN, CYYR1, FRMD4A, SUSD6, METAP1D, OPTC, ELOVL2, TSSC4, SUCLG2, TRIM17, BACC1, ATP1A4, ATOX1, TSPAN8, ACSS3, PROCR, HIF3A, DPF3, SPARC,
CYTL1, VWA3B, KLRB1, SH3BP5, SHCBP1L, P2RY13, RHOG, C1QL2, SLC26A11, RAPGEF3, DNAJC1, IQSEC3, NXNL1, GSX2, PLEKHG6, DRC5, PPARG, SMPD1, ATP2A3, MOXD1, CEP76, UGT2B7, EFEMP2, TSPAN33, TMEM117,
ATG16L2, TICAM1, PATL1, CDH26, GUCA1B, NLE1, ZNF217, TLX1, MPP3, BBOF1, BCHE, SSC4D, FOXC1, FGD3, POU2F1, ESRP1, TNFSF4, KIRREL1, GLTPD2, ETV1, SAA1, BRF1, SMC3, MTRES1, DCLK1,
MTRR, KCNK18, BMPR1A, EMP1, BSPRY, TIMD4, ACTR5, COL7A1, SLC16A1, PKN3, S100A9, CEP57, CRB2, LRRC45, SCN10A, KCNQ4, LOC100507656, ATP6V0A4, TLCD3A, TMEM101, PRLR, ERBB3, ATP6V0A2, KCNK13, SEMA7A,
HMCES, PDGFA, THSD7A, ITIH5, GNG13, METRN, ETNK2, REG3A, GSTO1, LATS2, ZAN, FSAF1, IGFBP6, TMEM120A, CCDC13, AZGP1, PSENEN, ACER2, HIP1, PCMTD2, USH1C, ITPRIPL2, ST6GALNAC2, GLUL, SYNE1,
PBX2, CTSA, THAP2, GRID2, MRGPRF, GOSR1, INSR, PPCS, C8orf74, FAM20C, KCNAB3, PRKCD, RIMKLA, INPP5J, INCENP, NFIC, STK4, GRK1, NEK2, BRPF1, TNK1, FREM1, MYH4, COL15A1, LTBP4,
FAM117A, UTP6, MZT2A, FAHD1, MICALL1, NUDT21, ASTN2, DISP1, ZFP69, CLDN18, NKAPL, PGLS, CASQ2, CDH15, DHX34, NME8, COL13A1, LSM11, TMEM108, PLEKHG2, SYTL1, POLR1B, ZC3H4, ZIC1, MAX,
NOBOX, ACADVL, TEX46, RCN3, ACADS, SYNDIG1, NEUROD1, TTC24, IRGM, TXNDC11, GDF2, IFT52, PDZK1IP1, PTAR1, SPAG16, CDK5RAP2, ING5, GCM2, GBP7, MYADM, ST7, TMCC3, LPAR5, KCNJ13, TDRD3,
SLC19A1, HEG1, PDSS1, KCNJ10, SERTAD1, TCTA, EFCAB14, ECM1, BCL2L2, ITGB2, MAP3K14, PRICKLE2, MRS2, INTS14, SDF2L1, RPS6KA1, ZBTB46, NOL10, COXFA4L3, OR51T1, CD300E, PRELID2, SH3BGRL, TFAP2A, SHBG,
TMEM234, LRAT, OTOL1, NMNAT2, ZHX2, DUSP5, HGFAC, TGFB3, INPP1, NREP, IRF1

Low expression (260):
NPY, PILRA, ZNF286A, CNN2, SH3YL1, GPER1, POLA1, SNCAIP, RGS9, VEZF1, TRPM6, PNMA5, INTU, SAG, TXNDC17, FGF23, VSTM2B, ZNF569, PCDHA11, PPEF1, AFM, PDPK1, TFPT, CHFR, RHOV,
LRRC63, PFN3, SETD1A, NXPH2, PIK3R5, HMMR, DCC, UGGT2, GJB3, BIRC6, RNF166, NFKB2, DNAJC14, COX17, ZBTB25, RAD17, SDF4, SPMAP2, LIX1, TAF9, GPC2, NT5C, B4GALNT2, PCDHA3, RUNX2,
ABI2, CTNS, ZNF449, FAM169A, GNGT2, PRG3, IFT54, TMEM131L, HYPK, FAM216A, CHSY1, ZNF804B, GNG4, OR1Q1, OLFM2, UTS2B, CNTN1, ICA1L, JCAD, ZNF846, UBALD1, BANK1, RBBP9, HELT, OR51I2,
TRUB2, NTSR2, AGO2, NDC1, ZMYM2, CFAP410, PTPRO, AK2, CDCA4, CHAC1, NCOA5, NXPH1, PPP6C, HDGFL3, PCDH19, TLL2, CFAP20DC, GPD2, PKMYT1, CCSER1, C6orf118, MAPKBP1, RPTOR, GPX5, ALDH1A3,
XPNPEP1, UBE2Q2, EPHA7, ARL10, GPALPP1, KATNAL1, CHMP1B, TRAT1, HPCAL4, BCR, ZFP1, BCL10, FAM120C, MS4A8, PNOC, ENTPD8, MYO3A, SH3GLB2, VAMP2, HSD17B6, LRRC47, FGF7, DPYS, LNPK, SFTPC,
ZNF43, L1CAM, RHBDL2, GDPD3, GARNL3, COMMD1, PCDHA10, AKT1S1, SPRN, AFF4, NOPCHAP1, EDN2, C10orf90, SPACA7, SIRT4, CHCHD1, DUSP7, PHKA1, SUDS3, DONSON, MTX2, ZFP57, PSD, PCDHA5, IFRD1,
FAT3, GPR107, HPF1, KBTBD4, OR6N1, NFATC3, YBEY, USP14, EIF1AD, SH3BP4, BRD1, COPG2, FBXW11, GCC1, BCORL1, PTBP2, ST18, FTMT, CGA, PDIA2, SEMA4B, VWC2L, PTPN20, STOX1, USP27X,
ZDHHC17, PNRC1, ZBTB12, CLCN2, PTK6, RBM12B, NSD3, JPT1, SLAMF1, SPOCK3, TYW3, SRSF3, DPYSL5, ARL16, SMNDC1, KIF3A, PCNP, CCT6A, OBI1, DPP9, PKD1L1, TMPRSS7, KLHDC9, DHX9, PER3,
PKIA, SPPL3, UBE2E2, MRGPRE, CIDEA, DOK2, GRB2, PHLPP2, RASGEF1A, LRR1, DERA, FBXL2, EPHB6, NYAP1, SGSM2, CYB561D1, NENF, SOX12, PLPP2, GNGT1, LYPD8, PCDHA1, ANKRA2, ARNT2, PGAP1,
PTOV1, PTP4A1, MYEF2, MAST4, COL18A1, DCAF7, CHST6, KCNJ2, SMIM7, GPR83, TNFRSF13C, ERN2, PIANP, PAMR1, SCTR, SENP7, RPS26, C14orf119, XIAP, ZNF628, ADGRA1, ZNF281, CEP170, BCLAF1, BLOC1S2,
TMEFF2, TANC2, SACK1B, GPC5, CASP6, ENC1, REEP2, PLPPR4, ANAPC7, DUSP22
